# acute intermittent porphyria (autosomal dominant)

Organism: Homo sapiens
Source: GenCC gene-disease validity submissions

Genes (1):
- HMBS (hydroxymethylbilane synthase): definitive (semidominant, ClinGen) PMID:1577472 PMID:2563167; strong (autosomal dominant, Genomics England PanelApp); strong (autosomal dominant, Labcorp Genetics (formerly Invitae)) PMID:7757070 PMID:7962538; supportive (autosomal dominant, Orphanet) PMID:20301372; 1 more

Identifier: MONDO:0008294
